Set: hsa-miR-4778-5p
Species: Homo sapiens
Database: Harmonizome dataset TargetScan Predicted Nonconserved microRNA Targets
Link: http://www.targetscan.org/cgi-bin/targetscan/vert_70/targetscan.cgi?mirg=hsa-miR-4778-5p
Set type: microRNA
Association: target gene-microRNA associations predicted using nonconserved miRNA seed sequences
Measurement: association by computational motif search

Genes (510):
GRIN2A, SAMD13, PPHLN1, SMC2, SNX18, KCTD18, ZFP37, H1-0, DLK1, NDUFB3, CFAP57, TAF1A, CYP4X1, UBE2NL, KLLN, CRIPT, GSTT2, SPACA1, HAUS1, PGM3, AGBL3, NEK2, GGCT, CCDC180, CLIC1,
KERA, PTPRQ, GSTT2B, CCNG2, TIFA, ITGA4, ABCC2, NKAPL, MACF1, AEBP2, CHMP4C, ABCD3, RFC5, TEX15, ZMYM2, DPY19L2, RCAN3, ADGRF5, ITGB8, MRGPRX2, TYW5, RAD54B, ACTR8, PLCXD2, PJA2,
QPCT, RAB9B, DLGAP5, TMEM25, USP20, CCP110, SLCO3A1, RNF14, DPH5, CAAP1, RBMX, FLRT3, PKN2, DBF4, CRPPA, IFNA2, BANK1, PDZK1, LMNB1, LARP6, NEK4, LYRM7, CDC6, SLC26A3, KLHL1,
ADORA3, TMA16, SLC9D1, GSAP, DISC1, ECT2L, DSTN, LRRC57, MTBP, ANKRD30A, DMGDH, SYT16, WRN, DPH6, ERP44, TMPRSS15, MMP1, RPF1, PLK1, SPATA6, LRRC18, YWHAB, LLPH, SMU1, ERCC1,
ETFDH, SLC30A5, PRRG1, KCTD3, STARD13, PEX12, WDR82, PHC1, CA2, ANAPC16, ATP11C, BBS7, ERBIN, PARP15, ZCCHC10, BLMH, PAQR5, PLCH1, PLPPR1, SPHKAP, CIAO2A, ZNF300, KLHL31, VPS33A, MAP4K5,
DNER, NIT2, ABCB1, ZNF267, MTSS1, GOLGA6C, FBXO25, ZFAND5, PHLDB2, CNTNAP3B, DIO1, MFF, LGALS14, ANKHD1, NOTCH2, MRPL19, CLEC2A, SETD9, LGALS13, ZNF639, HECW2, ZNF397, EIF3A, NUDT15, EIF2A,
ACTL6A, LAMA4, SMIM10, CD302, PDZRN3, NIP7, LGALS16, DENND1B, ALKAL2, SMIM8, NKAIN2, LY75-CD302, NAP1L1, EID2, SYNE4, TNFAIP2, CAVIN2, NAA25, RBM7, TRAM1, ZNF233, C2CD4B, CKAP2, TAF8, FJX1,
STAT3, ODAM, SFTPC, OTC, CEP19, N4BP2, ABCE1, GTF2H5, NUMB, GNG10, ADGRG4, RNF180, POU2AF2, CNMD, ZNF268, PTK2, SNCAIP, SLC9C2, SLC41A2, ZNF566, KRTAP4-8, CABP4, SH3BGR, ZPBP2, TBP,
ZNF678, ARHGAP32, MIMS1, STOX1, FEZF2, CYCS, NBPF4, UBTD2, RNF146, RCC1, DNAJC25-GNG10, LEPR, UGT1A4, UGT1A5, DPYD, GOLGA8A, UGT1A6, AQR, DDX60L, UGT1A9, LSAMP, SGCD, OGN, PDLIM5, GOLGA8B,
TERB2, UGT1A7, UGT1A1, ADRA1D, UGT1A8, ZNF681, ACADL, ZBTB49, ARMC8, PITPNC1, COL21A1, SLC36A4, ZNF569, IL11, HK1, UGT1A10, UGT1A3, PARP9, ZNF189, TERF1, CES5A, KCNMB2, ACTL7B, KRTAP4-11, ARHGAP12,
GABPB1, SEMA7A, CFAP210, M1AP, MAPK4, YAF2, GLYATL1, ABCG1, ARHGAP6, CNTF, GTF2E1, DNAJC16, NUP58, C9, SEC61G, VPS13C, RAMAC, MCMDC2, SLC6A4, MED4, FGF23, SMIM43, ORMDL1, GPAT3, TSHR,
TBXT, DIS3, PIK3R3, ZFYVE9, TMEM232, PABPC1, VEPH1, MRPL9, FREM3, AGL, CXCL12, ZBTB21, FEZ2, LRCH2, PNPLA8, AKAP7, NWD2, CCDC73, YPEL2, FOXC1, SNRNP40, BCAS2, PARVA, CYP3A43, ASB4,
FAM135B, ZC3HAV1, TMEM87A, KHK, GREM2, MTHFD2L, SEC22A, SLC6A20, LHFPL3, TRIM59, DRC8, TRPC5, C9orf72, WSB1, B9D1, NEK3, KRIT1, DLK2, ZBED4, PABPC3, KLHL12, BBX, EYA1, RCL1, OR51E1,
TANC1, KCNC2, GLS2, PROSER1, DIS3L2, GIN1, ZNF117, CPED1, MAPK1IP1L, FAM217B, AP1AR, ATP6V0C, EPB41L3, AMN1, DAPK2, EIF2S3, COASY, UNC80, TFB1M, EYS, SPMIP4, TTC5, SGTB, PCGF6, HTR1D,
TCAIM, SIVA1, GYPA, HS2ST1, GAK, SP4, H2BC5, EXOC6, SLAMF6, DCUN1D5, NOMO3, CALML4, FADD, CYP2B6, ERCC3, NOMO2, AUH, ERMP1, SNX21, NARS2, TCP11L1, SLC12A3, ARHGEF39, CERT1, BNC2,
MOSPD1, CCDC50, KLF8, MYO5B, NOMO1, BBS9, PER3, JAK2, MIGA1, KBTBD3, UTY, RAC1, BCO2, FKBP6, ZNF816, SERPINB7, MMP10, TMEM52B, CDNF, CAPN6, RRM2B, NID2, ALDH5A1, CEACAM5, CLVS1,
PSIP1, DENND4A, ASPN, SIAH3, COX20, PDE4B, SERPINB8, MYCT1, SLC6A15, TMEM68, C18orf54, PLIN1, TMED7, HECTD2, SLF2, CDC23, CDYL, LGR4, GDPD1, FCER1A, LTN1, ZNF215, AGMO, BBIP1, RSF1,
P2RY1, ARMCX3, RTN4RL1, HECA, IFIT1, DEPDC1B, CD40, AOX1, SCG3, SNRPGP15, GAGE1, ADH5, KIF16B, UBXN2B, SUDS3, BTBD1, ATF7IP, ABCB10, TUBE1, PCDH20, TCF4, FCRLA, MACC1, SLC10A4, PTCHD4,
BMP3, RNF2, G6PC2, IL33, BAMBI, CDC25C, IFNW1, YBX3, MXRA5, MAML2, ZNF599, TMEM135, PLGRKT, DNAJC10, ANKUB1, CR1, ZBTB40, SLC9A9, SLC16A12, YOD1, ZNF280B, CD164, PI15, NLN, CFAP20,
OLIG1, EOGT, RELL1, ATP13A3, TMPRSS11E, PTPN22, NAA30, COX7B2, TRAK2, OSTC, UBA3, PDP1, RNF103, RGS4, MOG, GNGT2, SPATA4, SULT2A1, ZNF615, CIT, LGALS4, SMURF2, ELMO2, FAM161A, CD226,
KITLG, USP45, CLEC12B, TSN, LRRFIP2, ARL15, IMPACT, EPB41L4B, MOSPD2, PFDN1
